# basilar artery occlusion

Organism: Homo sapiens
Source: Harmonizome dataset DISEASES Text-mining Gene-Disease Association Evidence Scores
Set type: disease
Association: gene-disease associations from automated text-mining of biomedical literature
Measurement: association by text-mining

Genes (11):
PLAT SLC12A3 SLC25A16 ITGA2B RGMB MRS2 PANX1 ARRB2 FOSB ARRB1 F2
